Organism: Homo sapiens
Source: Enrichr
Each entry lists genes read from a pathway figure of a published paper.

SRC, CREB1, IL10, IL6, TRPV1, TLR4 (PMC8052339 F6)
PCNA, CDH2, BAX, MMP9, EGFR (PMC7972934 F7)
ZAP70, CD28, CGAS, GATA4, TAB1, MTOR, LAT (PMC7584388 F5)
VIT, VDR, IL6, STAT3, NLRP3, MTOR, AQP1, FOXP3 (PMC7598617 F4)
G6PD, GOT2, FASN, GOT1, G6PDX, MDH1 (PMC7330710 F1)
MFN2, IGF1, ULK1, SIRT1, MTOR (PMC7498629 F2)
LEF1, PORCN, ZNRF3, APC, DAAM1, LGR5, LGR4 (PMC7779757 F1)
GSK3B, CDK5, SH3BP1, BIN1, PI3, CDC42 (PMC7319585 F2)
MYD88, IL10, TOLLIP, IRF3, TLR4 (PMC5938816 F11)
XBP1, BDNF, ATF6, EIF2A, ATF4 (PMC7268632 F3)
DR1, NR1I3, TH, CA1, BAD, BAX, CASP3, GFAP (PMC7759768 F3)
LYN, SMAD4, SYK, PTEN, GC, BID, LAT (PMC7559203 F2)
LMNA, AR, TH, CTRL, LMNB1 (PMC6581604 F1)
CD86, CD4, PANX1, APC, CD80, CD28 (PMC7279457 F2)
ACE2, IL6, TH, IRF3, PDK4, PDK1 (PMC7519203 F2)
RELA, LTB, LTA, NLK, RELB (PMC7696043 F1)
EGF, BDNF, KRAS, GRB2, HIF1A, EGFR, ATF4, VEGFA (PMC7847503 F7)
GPX1, IDH1, CDS1, GUK1, MDH2, POT1A, ACO2, POT1 (PMC3408425 F9)
GSK3B, APC, LRP6, AXIN2, AXIN1, LRP5 (PMC2700405 F1)
PLP2, GAB1, FRS2, GRB2, FGFRL1 (PMC8016646 F1)
CD28, CTLA4, MTOR, C2, IL2 (PMC7596324 F1)
CDH1, ARNT, SNAI2, AHR, MMP9 (PMC7962940 F7)
PINK1, NDE1, MFN2, HUWE1, UBR1, MARCHF5 (PMC7555132 F3)
ACE2, MAVS, TMPRSS2, TLR7, TLR3 (PMC7713543 F2)
GSK3B, APC, CDH1, LRP6, AXIN1, LRP5, BCL9L (PMC7575756 F8)
IL22, IL33, TSLP, STAT3, IL22B, AHR, NEB (PMC7952990 F1)
GLUD1, IDH1, ASS1, LDHA, G6PD, G6PDX, GPT2, PHGDH (PMC7819563 F3)
SRC, JUN, ALCAM, ILK, MTOR (PMC7576823 F3)
CEBPA, NQO1, APC, ODC1, CTNNB1, HNF4A (PMC7341754 F6)
ATG3, PRR5, BAD, BAX, ULK1, MTOR, ATG12 (PMC7127985 F1)
CXCL10, AIM2, EGF, STAT1, CGAS, CASP1, HIF1A, TLR3 (PMC7892431 F3)
SQLE, ABCA1, ACAT1, HMGCR, ACAT3, ACAT2 (PMC7052851 F1)
SMAD3, SMAD2, MMP2, FAS, PTEN, PDCD4, HIF1A, SMAD7 (PMC7714932 F2)
RELA, MAVS, IL6, TBK1, IRF3, IRF7 (PMC7281231 F7)
ARF3, PHB1, DCD, NPR3, AGO2, AGO1, SOD1, SOD2 (PMC7399735 F6)
MYD88, ECSIT, BAD, TRAF6, TAB1 (PMC7469280 F2)
OAT, PYCR3, PYCR1, PYCR2, SLC6A20A, SLC6A20 (PMC8054134 F2)
AHCY, CBS, BHMT, MTR, GNMT (PMC7025433 F1)
MYD88, TBK1, IRF3, TLR9, TLR8, IRF7, TLR7, TLR3 (PMC7677403 F2)
SMO, SUFU, GLI2, GLI1, GLI3 (PMC7352588 F1)

Collection: PFOCR Pathways 2023
